Organism: Homo sapiens
Source: Enrichr library Rare Diseases AutoRIF ARCHS4 Predictions
Set type: genes associated with a disease
Resource: https://amp.pharm.mssm.edu/geneshot/

Genes (200):
HDLBP, NEK7, CAV1, COPZ2, SLC39A13, IGFBP7, PDGFRB, LOXL2, HEG1, MMP14, SCARF2, NIBAN2, MARVELD1, DAB2, FBLN2, CHPF2, MRC2, ITGAV, COL6A3, BGN, PVR, CCN1, ELN, LMO7, AFAP1,
LRP1, LTBP1, PCOLCE, SEC24D, TAGLN, ACTN1, LAMB2, VCL, GNG12, RRBP1, CDH11, EFEMP2, COL3A1, PLXND1, ITGBL1, SH3PXD2A, MRGPRF, KIRREL1, GAS6, ARSJ, TUBB6, COL1A1, CD248, VIM, LATS2,
ATP2B4, TTYH3, NT5E, FRMD6, GPX8, PTX3, CKAP4, RAB11FIP5, PXDN, THBS1, LASP1, FKBP9, FLNA, RAI14, MYH9, SYDE1, FERMT2, TPM4, ATP13A3, KANK2, CALD1, FSTL1, MICAL2, VASN, DSE,
ARHGAP31, FAM20C, TFE3, CCN2, CAVIN1, ADAM9, NOTCH2, CALU, COL16A1, ADAMTS12, NDST1, TIMP2, EHD2, VEGFC, IER3, MYOF, COL5A1, STC2, CCDC80, METRNL, PRRX1, GALNT10, NRP1, RECK, FNDC3B,
CLIC4, TSPAN4, DDR2, MXRA8, SEC61A1, CD151, PDCD1LG2, LTBP2, THBS2, LRP10, MYL9, LGALS1, CDC42BPB, FBN1, COL6A1, TGFBI, ITGB1, ADAMTSL1, ANXA5, BMP1, JCAD, NUCB1, ITGA11, COL12A1, PDLIM7,
LMNA, CLMP, COL4A2, MAPKAPK2, ECE1, NID1, FN1, FBLN5, PCDHGB5, COL6A2, ADGRA2, WNT5B, NID2, LOX, SLC16A3, MGAT1, CRIM1, LAMA4, SPARC, ANXA6, ALDH1L2, WDR1, SH3PXD2B, RCN3, TGFBR2,
NTN4, PXDC1, PARVA, GALNT2, ZNF469, LOXL1, RRAS, ABL1, IGFBP4, IGFBP6, SERPINH1, HTRA1, LAMC1, MMP2, PALM2AKAP2, PLOD1, EXT1, SSC5D, OSMR, SNX9, GREM1, TNS3, LAMB1, SLC39A7, TPM2,
TRAM2, EVC, TLN1, ZYX, FOXC2, FKBP10, LAMP1, CREB3L1, EMILIN1, SPHK1, BDNF, CEMIP, COL8A1, POFUT2, MYO1C, ADAMTS2, SLC12A4, CAPN2, ENG, ITGB5, COL5A2, COL1A2, OLFML2B, SDF4, DRAM1

Gene set: Stiff skin syndrome
